# ATPase-coupled ion transmembrane transporter activity

Organism: Homo sapiens
Source: Gene Ontology annotations
Aspect: molecular function
Evidence codes: ISS sequence or structural similarity; NAS non-traceable author statement

Enables the transfer of an ion from one side of a membrane to the other, driven by the reaction: ATP + H2O = ADP + phosphate.

Genes annotated directly (3):
- ATP6V0E1 (ATPase H+ transporting V0 subunit e1): enables, ISS
- ATP6V0E2 (ATPase H+ transporting V0 subunit e2): enables, ISS
- ATP6V1F (ATPase H+ transporting V1 subunit F): enables, NAS PMID:8581736

Further genes annotated to more specific terms (21):
- ATP6V1G2 (ATPase H+ transporting V1 subunit G2)
- ATP6V0A4 (ATPase H+ transporting V0 subunit a4)
- ATP6V1G1 (ATPase H+ transporting V1 subunit G1)
- ATP6V0C (ATPase H+ transporting V0 subunit c)
- ATP6V0A1 (ATPase H+ transporting V0 subunit a1)
- ATP6V1B2 (ATPase H+ transporting V1 subunit B2)
- ATP6V0B (ATPase H+ transporting V0 subunit b)
- TCIRG1 (T cell immune regulator 1, ATPase H+ transporting V0 subunit a3)
- ATP6V1E2 (ATPase H+ transporting V1 subunit E2)
- ATP6V1C1 (ATPase H+ transporting V1 subunit C1)
- ATP6V1C2 (ATPase H+ transporting V1 subunit C2)
- ATP6V0A2 (ATPase H+ transporting V0 subunit a2)
- ATP6V1A (ATPase H+ transporting V1 subunit A)
- ATP6V1H (ATPase H+ transporting V1 subunit H)
- ATP6V0D2 (ATPase H+ transporting V0 subunit d2)
- ATP6V1D (ATPase H+ transporting V1 subunit D)
- ATP6V1E1 (ATPase H+ transporting V1 subunit E1)
- ATP5F1B (ATP synthase F1 subunit beta)
- ATP6V1B1 (ATPase H+ transporting V1 subunit B1)
- ATP6V0D1 (ATPase H+ transporting V0 subunit d1)
- ATP6V1G3 (ATPase H+ transporting V1 subunit G3)

Identifier: GO:0042625
Synonyms: ATP-dependent ion transmembrane transporter activity; ATPase activity, coupled to transmembrane movement of ions; ATPase coupled ion transmembrane transporter activity
Parent terms: is a ATPase-coupled transmembrane transporter activity
Child terms with annotated genes: ATPase activity, coupled to transmembrane movement of ions, rotational mechanism (24)
